ribosomal large subunit export from nucleus
Macaca mulatta, Gene Ontology annotations

The directed movement of a ribosomal large subunit from the nucleus into the cytoplasm.

Identifier: GO:0000055
Synonyms: ribosomal large subunit export from cell nucleus; ribosomal large subunit export out of nucleus; ribosomal large subunit transport from nucleus to cytoplasm; ribosomal large subunit-nucleus export
Parent terms: is a ribosomal subunit export from nucleus
Aspect: biological process
Evidence codes: IBA biological aspect of ancestor; IEA electronic annotation

Genes annotated directly (4):
- NMD3 (NMD3 ribosome export adaptor): involved in, IEA; IBA
- NUP88 (nucleoporin 88): involved in, IBA; IEA
- SDAD1 (SDA1 domain containing 1): involved in, IEA; IBA
- XPO1 (exportin 1): involved in, IBA; IEA

Genes annotated directly: involved in, IBA (7):
- F7DC82
- NUP160 (nucleoporin 160)
- A0A1D5QKR8
- A0A5F7ZSP5
- A0A5F8A4L4
- RAN (RAN, member RAS oncogene family)
- NPM1 (nucleophosmin 1)
